Organism: Homo sapiens
Source: ChEA3 tissue library, brain
Content: genes co-expressed with the factor in samples of this tissue

Co-expressed genes (300):
ETV1 PTPRZ1 SLC1A3 FABP7 SEMA6D ITPRID2 SEPTIN7 GAD1 HOPX DBI CAMK2D CORO2B RGS6 ETV5 RAB31 TRIB2 CACNB2 GPM6B COLGALT2 MIR9-1HG PAG1 ARHGAP31 TCF12 SEL1L3 MT-CYB
KAT2B ELOVL2 LIMA1 RNF180 GRIA4 MTSS1 NDP C3orf70 MEGF9 ACSL3 RASSF2 CCDC88A LAMP2 ROBO2 SLC4A4 PCDHGC3 MOXD1 KCND3 SNTG1 DGKG JMJD1C TRIM9 NR3C1 EYA4 SIPA1L1
LMO2 ADAM9 MAP3K1 SPIRE1 ARHGAP21 PTN SEMA5A SCHIP1 SCD5 SPRY4 ZNF436 SNRPGP10 PRKCA S100B DIP2B MTCL1 BMAL1 AMER2 ARHGEF6 PMP22 KCND2 F3 SPRY2 SRGAP2 NFIX
LSAMP ARSJ ATP1B2 PJA2 CHD9 LAMA4 KLHDC8A HNMT ALK SYNM SRGAP2C PIK3CB LGALS3 GPR158 ZHX3 SATB2 RHOJ STIM2 ST8SIA5 RTN4 HAT1 SEZ6L MEGF11 ANGPTL1 TANC2
REV3L TMBIM6 SMARCA2 ADAMTS3 USP32P2 NOVA1 DTNA SCN1A RP3-403A15.5 TSPAN5 ZCCHC24 CDC42BPA SLC6A11 ACTN2 SORBS1 TNC CEP170 GRID2 CLVS2 MFAP3L SOS2 CPEB4 AC005477.1 SRGAP2B TNIK
SFXN3 APC ATXN1 LIFR MGAT5 CLU FUT9 PMP2 SLAIN1 SEMA6A UGP2 NACC2 CALB1 PEA15 RBL2 NCOA1 UBE2H MTCL2 SUB1 DENND5A FAT2 NPY LYST CLDND1 PARP9
MT-ND4 ARL6IP1 IL16 TAOK3 MYORG MMP16 SLC35F1 MACF1 SOX6 ZBTB38 SYNJ2 PPP2CB SLC24A3 SDCBP SAMD4A ZBTB4 FBXO11 HIVEP3 TPP1 IL6ST LRP4 TRPS1 PROX1 SPOCK1 LRRTM3
QKI CHN2 SGCB PHLDB1 RCAN1 MAP4K4 UBASH3B PLEKHH2 ZBTB20 HTRA1 SLC15A2 PCDH10 SLC10A4 EPCIP ALS2 ZEB1 CCDC82 NTM SALL3 ARHGEF3 BEST3 HECTD4 PFN2 CNR1 TENM1
PHLDA1 ZNF704 ALDH9A1 PON2 ITPKB GPR137C TTC3 ZEB2 GRIA1 UBL3 MT-CO2 LRRN3 MAML2 DNM3 CPNE8 BCL6 PCDHGA11 SFT2D2 SCARB2 GPD1 TAOK1 TRMT9B SH3BP5 MDGA1 UBE2QL1
TPCN1 TFPI EPS8 PDGFRA RP11-793I11.1 ACOX1 ROBO1 PDE4DIP FAM171B UGT8 RAB3IP SYT11 CD59 SCGN ARAP2 MBNL1 ITGA7 RUFY3 DST IGSF11 STK17A GABRA6 CPEB2 CFLAR FRMD5
GAB1 ZBTB18 SLC44A1 GRM4 GRIN2C CCSAP ZMAT3 SECISBP2L ABCD3 ITPR2 ADAM22 ITGAV SPAG9 ITGB8 GPR137B NIPAL3 TIAM1 GPD2 KCNJ10 ZMYND11 SCD RAB37 MLC1 CA12 CTNND2
IFI16 SPTB NLGN3 GYPA PLEK2 DCLK1 SORT1 CAMSAP2 PPP1R12A USP32P3 IRS2 NPAS3 KITLG GATM RABEP1 GRM1 PLXNA4 DPP6 PHYHIPL GMPR CBLN3 EFCAB14 SERPINB6 ASTN2 TRIO

Transcription factor: DPF3 (double PHD fingers 3)
